Organism: Danio rerio
Source: Gene Ontology annotations
Aspect: biological process
Evidence codes: IBA biological aspect of ancestor; ISS sequence or structural similarity

Genes annotated directly (2):
- mfsd2aa (MFSD2 lysolipid transporter A, lysophospholipid a): involved in, ISS; IBA
- mfsd2ab (MFSD2 lysolipid transporter A, lysophospholipid b): involved in, ISS; IBA

Genes annotated directly: involved in, IBA (7):
- fabp10b
- fabp1b.1
- rbp1.1 (retinol binding protein 1, cellular, tandem duplicate 1)
- fabp1a
- rbp7a (retinol binding protein 7a, cellular)
- fabp10a
- fabp1b.2

Further genes annotated to more specific terms (13):
- pla2g1b (phospholipase A2, group IB (pancreas))
- slco3a1b (solute carrier organic anion transporter family member 3A1b)
- slc5a8l (solute carrier family 5 member 8, like)
- pla2g3 (phospholipase A2 group III)
- proca1 (protein interacting with cyclin A1)
- abcd1 (ATP binding cassette subfamily D member 1)
- cpt2 (carnitine palmitoyltransferase 2)
- abcd4 (ATP binding cassette subfamily D member 4)
- spx (spexin hormone)
- slco3a1a (solute carrier organic anion transporter family member 3A1a)
- cpt1b (carnitine palmitoyltransferase 1B (muscle))
- ucp2 (uncoupling protein 2)
- pla2g12b (phospholipase A2, group XIIB)

GO term: fatty acid transport
The directed movement of fatty acids into, out of or within a cell, or between cells, by means of some agent such as a transporter or pore. Fatty acids are aliphatic monocarboxylic acids liberated from naturally occurring fats and oils by hydrolysis.
Identifier: GO:0015908
Parent terms: is a lipid transport; is a monocarboxylic acid transport
Child terms with annotated genes: prostaglandin transport (2); long-chain fatty acid transport (10); short-chain fatty acid transport (1); fatty acid transmembrane transport (3)
